# Mitochondrial Gene Expression (GO:0140053)

Organism: Homo sapiens
Source: Enrichr library GO Biological Process 2026
Set type: genes annotated to a Gene Ontology biological process
Resource: http://www.geneontology.org/

Genes (104):
AURKAIP1, CHCHD1, DAP3, FASTK, FASTKD1, FASTKD2, FASTKD3, FASTKD4, FASTKD5, FOXO3, GADD45GIP1, GATB, GATC, GFM2, HARS2, IARS2, LARS2, MRPL1, MRPL10, MRPL11, MRPL12, MRPL13, MRPL14, MRPL15, MRPL16,
MRPL17, MRPL18, MRPL19, MRPL2, MRPL20, MRPL21, MRPL22, MRPL23, MRPL24, MRPL27, MRPL28, MRPL3, MRPL30, MRPL32, MRPL33, MRPL34, MRPL35, MRPL36, MRPL37, MRPL38, MRPL39, MRPL4, MRPL40, MRPL41, MRPL42,
MRPL43, MRPL44, MRPL45, MRPL46, MRPL47, MRPL48, MRPL49, MRPL50, MRPL51, MRPL52, MRPL53, MRPL54, MRPL55, MRPL57, MRPL58, MRPL9, MRPS10, MRPS11, MRPS12, MRPS14, MRPS15, MRPS16, MRPS17, MRPS18A, MRPS18B,
MRPS18C, MRPS2, MRPS21, MRPS22, MRPS23, MRPS24, MRPS25, MRPS26, MRPS27, MRPS28, MRPS30, MRPS31, MRPS33, MRPS34, MRPS35, MRPS5, MRPS6, MRPS7, MRPS9, OXA1L, POLRMT, PTCD3, QRSL1, RARS2, SLC25A33,
TFAM, TFB2M, TUFM, TWNK
